Brain - Hypothalamus Male 70-79
Homo sapiens, Enrichr library GTEx Tissues V8 2023

Set type: genes expressed above or below average in a tissue or tissue sample
Resource: https://gtexportal.org/home/

Up-regulated or higher (100):
GHRH, TMEM17, KISS1R, SLC17A6, ECEL1, ERAS, FOXB1, MAGEL2, PABPC1L2B, PMCH, OTP, ECE2, SNCG, GABRG3, NGB, HAP1, RTP5, SOX11, SYNGR3, LHX5, SMIM10L2B, R3HDML, HCRT, GRIN2D, MAGED4,
PLPP4, PCSK1, TACR3, B4GAT1, ZCCHC12, CRYGA, CALY, TMEM114, SCG2, HMX1, SST, CALCB, UCHL1, AGRP, FEZF1, FBLL1, CENPVL2, SLC6A11, VAT1L, INPP5F, NAP1L5, GRIK1, B3GAT2, PRDM13, ADCYAP1,
FNDC10, GSX1, VSTM5, RND2, FNDC9, GABRQ, DLX1, PCDH19, PABPC1L2A, KCNG4, SOX1, RHBDD2, CALB2, CFC1, BSX, CXXC4, AVP, SYT6, GNG8, ZBTB8B, AIRE, SOX3, LY6H, HCRTR2, CNGB1,
VWC2L, PRDM12, LUZP2, CAMK2N2, TMIE, PNMA5, PCDH11Y, SGSM1, VGF, RTL1, TUBB3, DSCAM, ACHE, SMIM18, TRH, DIRAS3, GRM7, PPP1R17, CRH, PODXL2, CALCR, CARTPT, GNG4, TMEM255A, KCNIP1
